Organism: Homo sapiens
Source: Harmonizome dataset GO Biological Process Annotations 2015
Set type: biological process

Genes (182):
AGTR2, AKAP6, AKT2, ANGPT1, ANK3, APC2, APOD, ATP5IF1, AXIN1, AXIN2, BAMBI, BCL3, BMP4, BMP7, BMPR1A, C1QTNF3, C2CD5, CABP1, CCDC22, CCL19, CD27, CD36, CDH1, CDK1, CDK5,
CDK5R1, CDKN1A, CEMIP, CHERP, CHP1, CHP2, CIB1, CSF3, CYLD, DAB2, DAB2IP, DACT1, DACT3, DMAP1, DMTN, DYRK2, ECT2, EDA, EDAR, EGF, EGFR, EMD, ERBB4, FAF1, FAM89B,
FBXW11, FIS1, FLNA, FZD1, FZD7, G3BP2, GAS6, GDI1, GLI3, GNAQ, GREM1, GSK3B, HAX1, HDAC3, HSP90AB1, HYAL2, IGF1, IL10, IL12B, IL18, IL18R1, IL1B, IL23A, IL6, INPP5K,
IPO5, ITGB1BP1, JAK2, JUP, KANK1, KCNE1, KPNA1, LACRT, LEP, LITAF, LRRK2, MAPK14, MAPK7, MAVS, MBTPS1, MDFI, MDFIC, MED1, MFF, MIEF1, MIEF2, MTCL1, MTOR, MXI1, MYO1C,
NF1, NFKBIA, NFKBIE, NFKBIL1, NLRP12, NLRP3, NODAL, OGG1, PARL, PARP1, PARP10, PBLD, PDCD5, PDE2A, PDZK1, PIK3R1, PIK3R2, PINK1, PKD1, PKD2, PKIA, PKIG, PPM1A, PPM1B, PPP3CA,
PPP3CB, PPP3R1, PRDX1, PRKN, PSMD10, PTGS2, RAB23, RBCK1, RBPMS, RHOA, RIGI, SEMA5A, SFRP2, SFRP5, SHH, SIRT1, SLC51B, SLC9A1, SMAD3, SMAD4, SMO, SNAI2, SPHK1, SREBF1, SRI,
STING1, SUFU, TACC3, TBC1D10C, TCAF1, TCAF2, TEK, TGFB1, TGFB3, TGFBR1, THRA, TLR2, TLR3, TLR4, TLR7, TLR9, TNF, TNFRSF1A, TNFSF14, TONSL, TPR, TRIM28, TRIP6, TXN, UACA,
UBR5, USP17L2, VAMP7, WNT3A, WWTR1, ZIC1, ZPR1

Set: regulation of protein targeting
Any process that modulates the frequency, rate or extent of protein targeting. (Gene Ontology, GO_1903533)
Link: http://amigo.geneontology.org/amigo/term/GO:1903533
